Organism: Homo sapiens
Source: TFLink, small- and large-scale evidence (part 2 of 2)

Targets, continued:
MRPL53 MRPL54 MRPL58 MRPL9 MRPS10 MRPS14 MRPS15 MRPS18B MRPS18C MRPS22 MRPS23 MRPS28 MRPS30 MRPS31 MRPS5 MRTFA MS4A1 MS4A14 MS4A7 MSANTD2 MSC MSGN1 MSH5 MSL1 MSL2
MSL3 MSMP MST1 MT1E MTCL2 MTDH MTERF1 MTERF4 MTF1 MTF2 MTFP1 MTFR2 MTG1 MTHFD1 MTHFD1L MTHFS MTIF2 MTIF3 MTLN MTMR14 MTMR4 MTMR9 MTOR MTPN MTRF1L
MTRFR MTSS1 MTUS1 MUC13 MUC17 MVD MX1 MX2 MXD3 MYB MYBPH MYBPHL MYC MYCBP2 MYEOV MYH9 MYL12A MYLIP MYLK3 MYO15A MYO18A MYO18B MYO1C MYO1G MYO3B
MYO5A MYO5B MYO9B MYOF MYOG MYOZ2 MZB1 MZT2B N4BP2 N4BP2L1 N4BP2L2 NAA15 NAA20 NAA35 NAA50 NAB1 NAB2 NABP1 NACA NACC1 NADK NAE1 NAGK NAGPA NAMPT
NANOS3 NANS NAP1L1 NAPA NAPSA NAT10 NATD1 NAV1 NAV3 NBEAL2 NBL1 NCAPG NCAPH2 NCBP1 NCBP2 NCBP2AS2 NCBP3 NCF2 NCF4 NCOA3 NCOA7 NCOR2 NCR2 NCSTN NDC80
NDFIP2 NDRG4 NDST2 NDUFA10 NDUFA6 NDUFA7 NDUFAB1 NDUFAF1 NDUFAF3 NDUFAF5 NDUFAF6 NDUFAF7 NDUFB6 NDUFB7 NDUFB9 NDUFC1 NDUFC2-KCTD14 NDUFS3 NDUFS7 NDUFV1 NDUFV2 NECAP2 NECTIN1 NEDD4L NEDD9
NEK6 NEK7 NEK8 NELFB NELFCD NELFE NEMF NEMP1 NEMP2 NES NEURL2 NEURL4 NEUROG2 NFAT5 NFATC1 NFATC2 NFATC3 NFATC4 NFE2L1 NFE2L2 NFE2L3 NFKB1 NFKB2 NFKBIA NFKBID
NFKBIZ NFX1 NFXL1 NFYB NFYC NGLY1 NHERF2 NHLRC2 NIBAN3 NID1 NIF3L1 NIFK NIN NIP7 NIPAL3 NIPBL NIPSNAP2 NISCH NKAIN4 NKAP NKAPD1 NKIRAS1 NKTR NKX2-3 NLE1
NLRC5 NLRP4 NME1 NME2 NME6 NMNAT1 NMT1 NMUR1 NOA1 NOB1 NOC2L NOC3L NOC4L NOL10 NOL11 NOL12 NOL4L NOL8 NOL9 NOLC1 NOM1 NOP10 NOP14 NOP16 NOP53
NOP58 NOSIP NOTCH1 NOTCH4 NOTUM NOXA1 NPAS2 NPAT NPC2 NPFF NPIPB2 NPL NPLOC4 NPM3 NPW NR1D2 NR1H2 NR2C1 NR3C1 NR4A1 NR4A2 NR4A3 NRDC NREP NRF1
NRG4 NRP1 NRP2 NRROS NRXN3 NSA2 NSD3 NSFL1C NSG2 NSL1 NSMCE2 NSMCE3 NSUN3 NSUN4 NSUN5 NSUN6 NT5C2 NT5DC2 NT5E NTHL1 NTNG1 NTRK1 NUAK1 NUB1 NUBPL
NUCKS1 NUDCD3 NUDT13 NUDT5 NUF2 NUGGC NUP107 NUP153 NUP155 NUP160 NUP205 NUP214 NUP37 NUP54 NUP62CL NUP88 NUP93 NUTM1 NVL NXF1 NXN NXPH3 NYAP1 OAS2 OAZ3
OBSCN-AS1 OCSTAMP ODAD1 ODAPH ODC1 ODF2L ODR4 OFD1 OGA OGFOD3 OGFR OGT OLAH OLFM2 OLFML3 OMA1 OPA1 OPN3 OR11G2 OR11H6 OR4D11 OR51E2 ORAI1 ORAI3 ORC1
ORMDL3 OSBPL11 OSBPL8 OSR2 OTUD1 OTUD3 OTUD5 OTUD7B OXA1L OXSM OXTR P2RX1 P2RY10 P2RY12 P2RY8 P4HA1 PAAT PABPC1 PABPC4 PACC1 PACS1 PAFAH2 PAG1 PAIP1 PAK1
PAK4 PAK6 PALB2 PALD1 PALLD PALM2AKAP2 PALS2 PAM PAMR1 PAN2 PAN3 PANK3 PANX1 PAPPA PAQR8 PARD6B PARK7 PARM1 PARN PARP1 PARP12 PARP15 PARP16 PARP2 PARP3
PARP4 PARPBP PARVB PASK PATL2 PATZ1 PAX5 PAXBP1 PAXIP1 PBX2 PBX3 PCBD2 PCBP1 PCBP2 PCDHGC3 PCGF5 PCID2 PCIF1 PCLAF PCM1 PCNA PCNP PCNX1 PCSK7 PCYT1A
PDCD1 PDCD1LG2 PDCD4 PDCD6 PDCD7 PDCL3 PDE4A PDE4D PDE5A PDE6D PDE7A PDE8A PDGFA PDIA4 PDIK1L PDLIM1 PDS5A PDS5B PDXK PEA15 PEAK1 PEBP4 PELO PER1 PET117
PEX12 PEX13 PEX14 PEX2 PEX26 PEX3 PEX39 PFAS PFDN1 PFKFB1 PFKFB3 PFKFB4 PFN1 PGAP1 PGBD1 PGBD2 PGBD4 PGGT1B PGK1 PGM1 PGS1 PHACTR1 PHACTR2 PHB1 PHB2
PHC3 PHF12 PHF13 PHF14 PHF19 PHF21A PHF24 PHKB PHKG1 PHLDA1 PHLDB2 PHLPP2 PHRF1 PHTF2 PIAS1 PICALM PIDD1 PIGB PIGBOS1 PIGC PIGG PIGL PIGO PIGT PIGU
PIGV PIGX PIH1D2 PIK3AP1 PIK3C2A PIK3C2B PIK3C3 PIK3CA PIK3CG PIK3IP1 PIK3R1 PIK3R2 PIK3R5 PIK3R6 PIKFYVE PIM1 PIM2 PIM3 PIP4K2A PIP4K2B PIP5K1B PIPOX PITHD1 PITPNA PITPNM1
PJA2 PJVK PKIA PKM PKMYT1 PKN1 PKN2 PKP2 PLA2G12A PLA2G2D PLA2G4C PLAGL2 PLAU PLCD3 PLCG1 PLCG2 PLCL1 PLD3 PLD4 PLEC PLEK PLEKHA2 PLEKHA4 PLEKHA8 PLEKHB2
PLEKHF2 PLEKHG1 PLEKHG2 PLEKHG4 PLEKHG7 PLEKHJ1 PLEKHM3 PLGRKT PLK3 PLK4 PLPP3 PLPP6 PLXDC1 PLXNC1 PMAIP1 PMCH PMPCA PMPCB PNKD PNN PNO1 PNOC PNPLA1 PNPLA4 PNRC1
PNRC2 POC1B POFUT1 POFUT3 POFUT4 POGK POGLUT2 POGLUT3 POGZ POLA1 POLA2 POLD1 POLDIP2 POLDIP3 POLE POLE3 POLG POLG2 POLI POLK POLQ POLR1D POLR2A POLR2B POLR2C
POLR2D POLR2M POLR3B POLR3C POLR3D POLR3E POLR3GL POMP POR PORCN POU2F1 POU2F2 POU6F1 PPA2 PPAN PPARGC1A PPEF1 PPFIBP2 PPHLN1 PPIG PPIL3 PPIL4 PPIP5K2 PPM1F PPM1G
PPM1M PPP1CA PPP1CC PPP1R12B PPP1R13L PPP1R15A PPP1R15B PPP1R16B PPP1R18 PPP1R21 PPP1R35 PPP1R3A PPP1R3B PPP1R8 PPP1R9B PPP2CB PPP2R3B PPP2R5B PPP2R5E PPP3CB PPP3CC PPP3R1 PPP4R1 PPP4R3A PPP4R3B
PPP5D1P PPP6C PPP6R1 PPRC1 PPWD1 PRADC1 PRCC PRCP PRDM1 PRDX1 PRELID3A PREX1 PRH1 PRICKLE1 PRICKLE4 PRIM2 PRIMPOL PRKAA1 PRKAB1 PRKAB2 PRKAG2 PRKCE PRKCH PRKD2 PRKDC
PRKRIP1 PRKX PRMT5 PRMT6 PRND PRORP PROSER3 PRPF18 PRPF31 PRPF38A PRPF4 PRPF40A PRPF6 PRR14L PRR4 PRRC2B PRRC2C PRRG2 PRRG4 PRRT2 PRRX1 PRSS23 PRSS27 PRTFDC1 PRXL2B
PSAP PSCA PSIP1 PSMA1 PSMA6 PSMB1 PSMB3 PSMB4 PSMB7 PSMB8 PSMB9 PSMC1 PSMC2 PSMC3 PSMC3IP PSMD1 PSMD11 PSMD13 PSMD3 PSMD6 PSMD8 PSME4 PSMF1 PSMG3 PSPH
PSTK PTAR1 PTBP1 PTBP3 PTCD1 PTCD3 PTCH1 PTDSS1 PTEN PTGR3 PTH2 PTK2 PTK6 PTMA PTMS PTOV1 PTP4A2 PTPA PTPN18 PTPN2 PTPN22 PTPN6 PTPRC PTPRH PTPRJ
PTPRO PTTG1 PTTG1IP PUM1 PUM3 PURB PUSL1 PWP1 PXK PXMP2 PXT1 PXYLP1 PYCR1 PYGB QPCT QSER1 R3HCC1 R3HDM4 RAB11B RAB11FIP1 RAB12 RAB18 RAB20 RAB21 RAB22A
RAB27A RAB2B RAB30 RAB31 RAB35 RAB3A RAB3GAP1 RAB43 RAB4B RAB5A RAB5IF RAB7A RAB8A RAB9A RABEP1 RABEP2 RABGAP1L RABGGTA RAC1 RAC3 RAD23A RAD23B RAD51AP2 RAD51B RAD51C
RAD54B RAD54L RAD9A RAF1 RAG1 RAI1 RALA RALGAPA1 RALGDS RALY RANBP3L RANBP6 RANBP9 RAP2A RAP2B RAPGEF1 RAPGEF2 RAPGEF6 RARA RARS1 RASA1 RASAL2 RASD1 RASGRP1 RASGRP2
RASGRP3 RASIP1 RASSF8 RB1 RBBP4 RBBP5 RBBP6 RBFOX2 RBIS RBKS RBM15 RBM15B RBM17 RBM18 RBM22 RBM25 RBM27 RBM28 RBM33 RBM4 RBM47 RBM8A RBMS1 RBMS3 RBPMS
RBSN RBX1 RCAN1 RCBTB1 RCBTB2 RCC1 RCC2 RCOR1 RCOR2 RCSD1 RDM1 RDX REC8 RECQL5 REDIC1 REEP5 REL RELA RELCH RELT REPS1 RERE RESF1 RETREG2 RETSAT
REV3L REXO4 RFC2 RFC3 RFESD RFFL RFT1 RFTN1 RFX1 RFX3 RFX5 RFXANK RGCC RGL2 RGS1 RGS14 RGS20 RGS3 RGS5 RGS9 RHBDF2 RHBDL3 RHEB RHEX RHOA
RHOB RHOBTB1 RHOBTB3 RHOF RHOG RHOH RHOT1 RHOT2 RIC1 RIC8A RIF1 RIGI RIIAD1 RILP RILPL2 RIMBP2 RIMS2 RIN3 RING1 RINL RINT1 RIOK3 RIPK1 RIPOR1 RIPOR2
RLIM RMC1 RMDN1 RMDN2 RMDN3 RMI1 RMI2 RMND1 RMND5B RNASE11 RNASE6 RNASEH1 RNASEH2B RND3 RNF103 RNF11 RNF113A RNF114 RNF115 RNF122 RNF123 RNF139 RNF14 RNF151 RNF166
RNF168 RNF185 RNF19A RNF213 RNF214 RNF38 RNF44 RNF7 RNMT RNPEPL1 RO60 RP9 RPA3 RPAIN RPAP2 RPAP3 RPF1 RPGR RPGRIP1 RPGRIP1L RPL10A RPL11 RPL12 RPL15 RPL23
RPL24 RPL27 RPL27A RPL29 RPL34 RPL35 RPL36A-HNRNPH2 RPL36AL RPL37 RPL37A RPL38 RPL39L RPL41 RPL6 RPL7A RPL8 RPLP0 RPLP1 RPLP2 RPN2 RPP14 RPRD1A RPS12 RPS14 RPS15
RPS15A RPS16 RPS17 RPS19 RPS2 RPS20 RPS23 RPS27 RPS27L RPS28 RPS3A RPS4X RPS6 RPS6KA2 RPS6KB2 RPS7 RPS9 RPSA RPTOR RRAGA RRAGB RRAGC RRAS RRM2B RRP1
RRP12 RRP15 RRP1B RRP8 RRP9 RRS1 RSAD1 RSBN1 RSF1 RSKR RSL24D1 RSPH6A RSPO2 RSRC2 RTCB RTEL1 RTEL1-TNFRSF6B RTF2 RTL10 RTN4 RTTN RUBCN RUBCNL RUNX1 RUNX3
RUVBL1 RWDD1 RWDD3 RYBP RYK RYR2 RYR3 S100A10 S100A2 S100A7A S100PBP S1PR1 SAA2 SAA2-SAA4 SACM1L SACS SAE1 SALL4 SAMD10 SAMD11 SAMD14 SAMD3 SAMD4A SAMD4B SARAF
SASH1 SASS6 SAT1 SAV1 SAXO1 SBF2 SBK3 SBNO1 SBNO2 SCAF1 SCAF11 SCAF8 SCAI SCAMP1 SCAMP4 SCAND1 SCAND3 SCAP SCAPER SCARB2 SCHIP1 SCIMP SCMH1 SCN2A SCN8A
SCNM1 SCRG1 SCRIB SCYGR10 SCYL3 SDC1 SDCCAG8 SDE2 SDHAF3 SDHD SDK1 SDK2 SDS SDSL SEC13 SEC14L1 SEC22A SEC22C SEC23A SEC24A SEC24B SECISBP2 SECISBP2L SEL1L SELENOH
SELENOK SELENOW SELPLG SEMA3E SEMA4A SEMA4B SEMA4C SEMA4D SEMA6A SEMA7A SENP1 SEPHS1 SEPTIN11 SEPTIN2 SEPTIN5 SEPTIN9 SERBP1 SERF2 SERPINB7 SERPINB9 SERPINE1 SERTAD2 SESN2 SETBP1 SETD2
SETD5 SF1 SF3A1 SF3A2 SF3A3 SF3B2 SF3B3 SF3B5 SF3B6 SFR1 SFSWAP SFT2D1 SFT2D3 SFXN1 SGCA SGMS1 SGO1 SGO2 SGPL1 SGPP1 SGPP2 SGSM2 SH2B1 SH2B3 SH2D3C
SH3BGR SH3BP1 SH3BP2 SH3BP4 SH3D19 SH3GL1 SH3GLB1 SH3KBP1 SH3RF1 SHARPIN SHC1 SHC4 SHF SHISA5 SHLD1 SHOC1 SHOC2 SHPRH SIAE SIAH1 SIAH2 SIDT2 SIK2 SIL1 SIPA1
SIPA1L1 SIPA1L3 SIRPG SIRT1 SIRT3 SIRT4 SIRT6 SKIC2 SKIC3 SKIL SKP1 SLA SLAIN1 SLAIN2 SLAMF7 SLC10A2 SLC10A7 SLC12A2 SLC12A8 SLC13A5 SLC15A3 SLC15A4 SLC16A13 SLC16A3 SLC16A6
SLC17A5 SLC17A7 SLC18B1 SLC1A1 SLC1A4 SLC1A5 SLC20A2 SLC22A23 SLC24A1 SLC25A10 SLC25A15 SLC25A16 SLC25A19 SLC25A21 SLC25A32 SLC25A4 SLC25A40 SLC25A45 SLC25A46 SLC27A2 SLC27A5 SLC2A1 SLC2A13 SLC2A4 SLC2A5
SLC30A1 SLC30A5 SLC30A6 SLC30A7 SLC30A9 SLC31A1 SLC31A2 SLC33A1 SLC35A3 SLC35B1 SLC35C1 SLC35E1 SLC35F2 SLC35F5 SLC35F6 SLC35H1 SLC37A2 SLC38A1 SLC38A2 SLC39A1 SLC39A13 SLC39A14 SLC39A3 SLC39A8 SLC3A2
SLC41A1 SLC44A1 SLC44A3 SLC49A4 SLC4A1AP SLC4A4 SLC60A2 SLC66A2 SLC67A1 SLC6A16 SLC6A6 SLC71A1 SLC75A1 SLC7A1 SLC7A11 SLC7A4 SLC7A5 SLC7A6 SLC7A7 SLC9A1 SLC9A6 SLC9A8 SLC9A9 SLC9B1 SLFN12L
SLMAP SLTM SLU7 SLX4IP SLX9 SMAD3 SMAD7 SMAGP SMAP1 SMARCA2 SMARCC1 SMARCC2 SMARCD1 SMARCD2 SMARCD3 SMC3 SMCHD1 SMCO1 SMCO4 SMCR8 SMG1 SMG5 SMG6 SMG7 SMG8
SMIM13 SMIM14 SMIM15 SMIM19 SMIM20 SMIM29 SMIM30 SMIM36 SMIM7 SMIM8 SMPD1 SMURF2 SNAI3 SNAP23 SNAP25 SNAP29 SNAPC5 SNF8 SNRNP25 SNRNP35 SNRNP48 SNRPA SNRPA1 SNRPB SNRPC
SNRPD1 SNRPE SNTB2 SNX1 SNX11 SNX14 SNX17 SNX18 SNX19 SNX25 SNX29 SNX3 SNX5 SNX8 SOAT1 SOCS1 SOCS2 SOCS3 SOD1 SOD2 SOD3 SORL1 SOST SOX12 SOX6
SOX9 SP100 SP110 SP140 SP2 SP3 SP7 SP9 SPA17 SPAG1 SPAG5 SPAG6 SPAG8 SPAG9 SPATA13 SPATA2 SPATA4 SPC24 SPC25 SPCS1 SPECC1 SPG7 SPHK1 SPHK2 SPIB
SPINK4 SPINT2 SPIRE2 SPNS1 SPOCD1 SPOPL SPRED1 SPRED2 SPRY2 SPRYD4 SPSB2 SPTAN1 SPTB SPTBN4 SPTBN5 SPTLC1 SQSTM1 SRBD1 SRCAP SRD5A1 SRD5A3 SREBF2 SREK1IP1 SRF SRFBP1
SRGN SRM SRP54 SRP9 SRRM1 SRRM3 SRRM5 SRRT SRSF10 SRSF11 SRSF2 SRSF3 SRSF4 SRSF7 SSBP1 SSBP2 SSBP4 SSH2 SSR3 SSRP1 SSTR2 ST13 ST20 ST3GAL1 ST3GAL5
ST3GAL6 ST6GAL1 ST6GALNAC3 ST6GALNAC6 ST7 ST8SIA4 STAG1 STAG2 STAM2 STAP1 STAR STARD10 STAT1 STAT3 STAT4 STAU2 STIM2 STING1 STK10 STK17A STK17B STK24 STK33 STK38L STK4
STK40 STKLD1 STMN3 STMP1 STN1 STRA6 STRADA STRADB STRAP STRIP1 STRN STT3B STUM STX10 STX11 STX16 STX16-NPEPL1 STX18 STX3 STX4 STX6 STYK1 STYXL1 SUB1 SUCLG2
SUDS3 SUGCT SULT6B1 SUMF1 SUMO2 SUN1 SUPT16H SUPT4H1 SUPT5H SUPT7L SURF4 SWAP70 SWSAP1 SYAP1 SYF2 SYMPK SYNCRIP SYNE2 SYNPO SYNPO2L SYNRG SYT17 SYTL2 SYTL3 SYVN1
SZRD1 TAB1 TAB3 TACC1 TACC2 TACC3 TACO1 TACSTD2 TADA1 TAF12 TAF13 TAF15 TAF1A TAF1C TAF1D TAF2 TAF3 TAF4 TAF5 TAF6L TAF7 TAF8 TAFA2 TAL1 TAMM41
TANC1 TANC2 TANK TAOK2 TAOK3 TAP1 TAP2 TAPBP TAPBPL TARS2 TAS1R1 TAS2R13 TAS2R14 TASL TATDN3 TBC1D1 TBC1D10C TBC1D13 TBC1D15 TBC1D19 TBC1D23 TBC1D2B TBC1D4 TBCD TBCK
TBL1X TBL1XR1 TBL2 TBL3 TBP TBPL1 TBX21 TBX3 TBXA2R TCEA1 TCEANC TCF12 TCF3 TCF7 TCHP TCP11L1 TCP11L2 TCTA TCTN1 TCTN3 TDP2 TDRD7 TEAD1 TEC TECPR2
TEFM TENM3 TENT4B TEP1 TERF2 TERF2IP TESPA1 TET3 TEX14 TEX2 TEX22 TEX38 TFAP4 TFB2M TFEB TFIP11 TFPT TFRC TG TGFB1 TGIF2 TGIF2-RAB5IF THADA THAP1 THAP9
THBS2 THEMIS2 THG1L THNSL2 THOC1 THOC5 THOC6 THOC7 THRAP3 THSD4 THUMPD1 TIA1 TIAL1 TICAM2 TIFA TIGD1 TIGD2 TIGD4 TIGD6 TIGIT TIMM10 TIMM17A TIMM29 TIMM8B TIMM9
TINF2 TIPARP TIPE2 TIPIN TIPRL TJP3 TK2 TKTL2 TLCD1 TLCD3B TLDC2 TLE1 TLE3 TLE4 TLN1 TLN2 TLR1 TLR10 TLR5 TLR6 TM2D3 TM4SF19 TM4SF4 TM7SF2 TM7SF3
TM9SF2 TMA16 TMBIM1 TMBIM4 TMBIM6 TMC1 TMC8 TMCC1 TMED1 TMED2 TMED5 TMED7 TMEM101 TMEM108 TMEM116 TMEM117 TMEM127 TMEM129 TMEM131L TMEM134 TMEM138 TMEM140 TMEM147 TMEM14B TMEM156
TMEM164 TMEM167B TMEM170B TMEM179B TMEM18 TMEM187 TMEM200A TMEM208 TMEM209 TMEM217 TMEM221 TMEM222 TMEM229B TMEM230 TMEM232 TMEM242 TMEM243 TMEM244 TMEM245 TMEM248 TMEM259 TMEM39A TMEM41A TMEM53 TMEM60
TMEM68 TMEM70 TMEM79 TMEM82 TMEM87A TMEM91 TMOD1 TMPO TMSB10 TMSB4X TMT1A TMUB2 TMX3 TMX4 TNC TNF TNFAIP1 TNFAIP3 TNFAIP8 TNFRSF13B TNFRSF13C TNFRSF17 TNFRSF21 TNFSF14 TNFSF4
TNFSF9 TNIK TNIP2 TNIP3 TNKS TNNI3 TNNI3K TNPO1 TNPO2 TNRC6A TNRC6B TNRC6C TNS3 TOB1 TOB2 TOMM22 TOMM40 TOMM40L TOMM5 TOMM6 TOMM70 TOP3A TOP3B TOP6BL TOPBP1
TOR1A TOR1AIP1 TOR2A TOR4A TOX4 TP53 TP53INP1 TP63 TPD52 TPD52L2 TPGS2 TPK1 TPM4 TPMT TPR TPT1 TRA2B TRAC TRAF1 TRAF3 TRAF4 TRAF6 TRAF7 TRAJ10 TRAJ11
TRAJ12 TRAJ20 TRAJ21 TRAJ31 TRAJ32 TRAJ33 TRAJ34 TRAJ35 TRAJ42 TRAJ43 TRAJ45 TRAJ46 TRAJ47 TRAJ48 TRAJ49 TRAJ53 TRAJ54 TRAJ6 TRAJ61 TRAJ7 TRAJ9 TRAK2 TRAM1 TRANK1 TRAP1
TRAPPC10 TRAPPC12 TRAPPC2 TRAPPC2B TRAPPC3 TRAPPC4 TRAPPC5 TRAPPC9 TRBV25-1 TRDV3 TREM1 TRERF1 TRIAP1 TRIB1 TRIB2 TRIM11 TRIM13 TRIM2 TRIM22 TRIM25 TRIM33 TRIM37 TRIM38 TRIM40 TRIM41
TRIM66 TRIM69 TRIM7 TRIO TRIP10 TRIP4 TRIR TRMT1 TRMT13 TRMT2A TRMT44 TRMT6 TRMT61B TRNAU1AP TRPM8 TRPV3 TRUB2 TSC1 TSC22D1 TSC22D2 TSC22D3 TSC22D4 TSEN15 TSEN54 TSFM
TSG101 TSGA10 TSHZ1 TSLIG3B TSLP TSN TSPAN1 TSPAN10 TSPAN14 TSPAN5 TSPOAP1 TSPYL1 TSR1 TSR3 TSSC4 TSSK6 TSTD2 TTC12 TTC13 TTC17 TTC21B TTC27 TTC3 TTC31 TTC32
TTC33 TTC39A TTC4 TTC7B TTC8 TTC9B TTI2 TTLL11 TTLL12 TTLL4 TUBA1B TUBA4A TUBA8 TUBB2A TUBB4B TUBD1 TUBGCP3 TUBGCP6 TUFM TUT1 TUT7 TVP23A TVP23B TWSG1 TXLNB
TXN TXNDC11 TXNDC12 TXNDC15 TXNDC17 TXNDC9 TXNIP TXNRD1 TYMP TYROBP TYW3 U2AF2 U2SURP UACA UBA1 UBA2 UBA52 UBA6 UBAC1 UBAC2 UBALD2 UBC UBE2A UBE2D3 UBE2E1
UBE2E2 UBE2F UBE2F-SCLY UBE2G1 UBE2H UBE2I UBE2J2 UBE2Q1 UBE2R2 UBE3D UBE4B UBFD1 UBIAD1 UBL3 UBQLN4 UBR1 UBR5 UBTD2 UBTF UBXN11 UBXN2A UBXN6 UCKL1 UEVLD UFL1
UFM1 UGCG UGGT1 UGP2 UHRF2 ULK3 ULK4 UMODL1 UMPS UNC13B UNC45A UNC50 UNC5C UNK UPF2 UPF3A UQCC3 UQCC6 UQCRH UROD USP11 USP12 USP13 USP15 USP16
USP2 USP24 USP3 USP30 USP34 USP37 USP38 USP39 USP4 USP42 USP47 USP48 USP53 USP54 USP6NL USP9X USPL1 UTP14A UTP18 UTP23 UTP25 UTP3 UTP6 UTRN UTS2B
VAMP1 VAMP4 VARS1 VARS2 VASP VAV1 VAV3 VCAM1 VCF2 VDR VEGFA VEZT VGLL4 VILL VIM VIRMA VLDLR VMA12 VMP1 VOPP1 VPS13B VPS13C VPS13D VPS25 VPS26C
VPS28 VPS29 VPS33A VPS33B VPS35L VPS36 VPS37D VPS45 VPS4A VPS51 VPS52 VPS72 VPS9D1 VRK1 VRK2 VRTN VSTM2L VTI1A VWA7 VWA8 VWC2 VWDE VXN WAC WASHC2A
WASHC2C WASHC5 WASL WBP1L WBP2 WDFY1 WDFY2 WDFY4 WDPCP WDR1 WDR11 WDR24 WDR25 WDR31 WDR36 WDR43 WDR44 WDR45B WDR47 WDR48 WDR53 WDR54 WDR55 WDR5B WDR7
WDR70 WDR74 WDR87 WDR89 WEE1 WFDC13 WHR1 WIPF1 WIPI1 WIZ WNK1 WNK4 WNT1 WNT2B WRAP53 WRNIP1 WTAP WWC1 WWC3 WWOX WWP1 WWTR1 XDH XIRP1 XIRP2
XK XPC XPNPEP1 XPNPEP3 XPO4 XPO5 XPO6 XPO7 XRCC5 XRN1 XTBD1 XXYLT1 XYLT1 YAF2 YARS1 YARS2 YBX1 YBX2 YIPF1 YIPF2 YJEFN3 YJU2 YJU2B YLPM1 YME1L1
YRDC YTHDF3 YWHAG YWHAH YWHAQ YY1 YY1AP1 ZACN ZBBX ZBED5 ZBED6 ZBED8L ZBP1 ZBTB1 ZBTB10 ZBTB2 ZBTB20 ZBTB25 ZBTB26 ZBTB34 ZBTB35 ZBTB37 ZBTB4 ZBTB40 ZBTB41
ZBTB43 ZBTB6 ZBTB7B ZC2HC1A ZC3H10 ZC3H11A ZC3H12A ZC3H12C ZC3H12D ZC3H13 ZC3H18 ZC3H3 ZC3H4 ZC3H6 ZC3H7A ZC3HC1 ZCCHC2 ZCCHC4 ZCCHC7 ZCCHC8 ZCCHC9 ZCWPW1 ZCWPW2 ZDHHC18 ZDHHC6
ZEB1 ZEB2 ZER1 ZFAND5 ZFAND6 ZFAT ZFP36L1 ZFP36L2 ZFP62 ZFP69 ZFP91 ZFP91-CNTF ZFPL1 ZFPM2 ZFR ZFX ZFYVE26 ZFYVE9 ZGPAT ZGRF1 ZHX1-C8orf76 ZKSCAN2 ZKSCAN4 ZKSCAN5 ZMAT1
ZMIZ1 ZMPSTE24 ZMYM4 ZMYM5 ZNF10 ZNF106 ZNF140 ZNF143 ZNF148 ZNF160 ZNF165 ZNF169 ZNF174 ZNF184 ZNF185 ZNF189 ZNF19 ZNF217 ZNF227 ZNF23 ZNF239 ZNF24 ZNF250 ZNF254 ZNF266
ZNF268 ZNF276 ZNF280D ZNF281 ZNF316 ZNF318 ZNF326 ZNF329 ZNF331 ZNF333 ZNF335 ZNF337 ZNF350 ZNF366 ZNF367 ZNF37A ZNF384 ZNF385B ZNF391 ZNF394 ZNF397 ZNF398 ZNF410 ZNF425 ZNF436
ZNF451 ZNF460 ZNF490 ZNF496 ZNF513 ZNF517 ZNF524 ZNF529 ZNF532 ZNF547 ZNF569 ZNF570 ZNF576 ZNF579 ZNF580 ZNF581 ZNF585B ZNF592 ZNF594 ZNF598 ZNF605 ZNF608 ZNF609 ZNF610 ZNF622
ZNF623 ZNF627 ZNF639 ZNF646 ZNF653 ZNF668 ZNF669 ZNF671 ZNF687 ZNF688 ZNF70 ZNF721 ZNF732 ZNF740 ZNF746 ZNF76 ZNF764 ZNF768 ZNF770 ZNF776 ZNF785 ZNF786 ZNF787 ZNF790 ZNF8
ZNF81 ZNF821 ZNF827 ZNF839 ZNF85 ZNF860 ZNF891 ZNFX1 ZNHIT2 ZNRD2 ZNRF1 ZPBP ZPBP2 ZRANB2 ZSCAN12 ZSCAN20 ZSCAN21 ZSCAN25 ZSCAN30 ZSCAN31 ZSCAN32 ZSWIM5 ZSWIM6 ZSWIM8 ZUP1
ZWILCH ZYG11A ZZEF1 ZZZ3

Transcription factor: MEF2A (myocyte enhancer factor 2A)
